# Ethoxyquin

Organism: Homo sapiens
Source: Harmonizome dataset CTD Gene-Chemical Interactions
Set type: chemical
Association: gene-chemical associations by manual literature curation
Measurement: association by literature curation

A quinoline that is 1,2-dihydroquinoline bearing three methyl substituents at position 2, 2 and 4 as well as an ethoxy substituent at position 6. (Chemical Entities of Biological Interest Ontology, CHEBI_77323)

Genes (17):
- AKR7A3 (aldo-keto reductase family 7 member A3)
- ALOX5 (arachidonate 5-lipoxygenase)
- AR (androgen receptor)
- CYP1A1 (cytochrome P450 family 1 subfamily A member 1)
- GSTA1 (glutathione S-transferase alpha 1)
- GSTA2 (glutathione S-transferase alpha 2)
- GSTA3 (glutathione S-transferase alpha 3)
- GSTA4 (glutathione S-transferase alpha 4)
- GSTA5 (glutathione S-transferase alpha 5)
- GSTM1 (glutathione S-transferase mu 1)
- GSTM5 (glutathione S-transferase mu 5)
- GSTP1 (glutathione S-transferase pi 1)
- MAPK14 (mitogen-activated protein kinase 14)
- NFE2L2 (NFE2 like bZIP transcription factor 2)
- NQO1 (NAD(P)H quinone dehydrogenase 1)
- NR1I2 (nuclear receptor subfamily 1 group I member 2)
- PRDX1 (peroxiredoxin 1)

Link: http://ctdbase.org/detail.go?type=chem&acc=D005015
